Organism: Homo sapiens
Source: Enrichr library Jensen TISSUES (part 2 of 4)
Set type: genes or proteins expressed in a tissue or cell type
Resource: http://tissues.jensenlab.org/

Genes, continued:
EEFSEC, EEIG1, EEIG2, EFCAB13, EFCAB14, EFCAB7, EFEMP1, EFEMP2, EFHC1, EFHD1, EFHD2, EFNA1, EFNA2, EFNA5, EFNB2, EFNB3, EFR3A, EFR3B, EFS, EFTUD2, EGFL7, EGFL8, EGFLAM, EGFR, EGLN1,
EGLN3, EGR1, EGR3, EGR4, EHBP1, EHD1, EHD2, EHD3, EHD4, EHMT2, EI24, EID2, EID2B, EIF1, EIF1AX, EIF1B, EIF2A, EIF2AK1, EIF2AK2, EIF2AK4, EIF2B1, EIF2B2, EIF2B4, EIF2D, EIF2S1,
EIF2S2, EIF2S3, EIF3A, EIF3B, EIF3C, EIF3CL, EIF3D, EIF3E, EIF3F, EIF3G, EIF3H, EIF3I, EIF3J, EIF3K, EIF3L, EIF3M, EIF4A1, EIF4A2, EIF4A3, EIF4B, EIF4E, EIF4E2, EIF4E3, EIF4EBP2, EIF4EBP3,
EIF4ENIF1, EIF4G1, EIF4G2, EIF4G3, EIF4H, EIF5, EIF5A, EIF5A2, EIF5B, EIF6, ELAC1, ELAC2, ELAPOR1, ELAPOR2, ELAVL1, ELAVL2, ELAVL3, ELAVL4, ELF1, ELF2, ELFN2, ELK1, ELK4, ELL2, ELMO1,
ELMO2, ELMOD1, ELMOD2, ELMOD3, ELN, ELOA, ELOB, ELOC, ELOF1, ELOVL1, ELOVL2, ELOVL4, ELOVL5, ELOVL7, ELP1, ELP2, ELP3, ELP5, EMC1, EMC10, EMC2, EMC3, EMC4, EMC6, EMC7,
EMC9, EMD, EME2, EMILIN1, EMILIN2, EML1, EML2, EML3, EML4, EML6, EMP3, EMSY, EMX1, EMX2, ENAH, ENAM, ENC1, ENDOD1, ENDOG, ENG, ENGASE, ENHO, ENKD1, ENKUR, ENO1,
ENO2, ENO3, ENOPH1, ENOSF1, ENOX1, ENPP2, ENPP4, ENPP5, ENSA, ENTPD3, ENTPD4, ENTPD5, ENTPD6, ENTPD7, ENTR1, ENTREP2, ENTREP3, ENY2, EOLA1, EOMES, EP300, EP400, EPAS1, EPB41, EPB41L1,
EPB41L2, EPB41L3, EPB41L4B, EPB41L5, EPC1, EPC2, EPG5, EPHA2, EPHA4, EPHA5, EPHA7, EPHB2, EPHB3, EPHB4, EPHB6, EPHX1, EPHX4, EPM2AIP1, EPN1, EPN2, EPRS1, EPS15, EPS15L1, EPS8, ERAL1,
ERAP1, ERBB3, ERBB4, ERBIN, ERC1, ERC2, ERCC1, ERCC2, ERCC3, ERCC4, ERCC5, ERCC6L2, ERF, ERG28, ERGIC1, ERGIC2, ERGIC3, ERH, ERI1, ERI3, ERICH1, ERICH3, ERLEC1, ERLIN1, ERLIN2,
ERMARD, ERMN, ERMP1, ERO1A, ERP29, ERP44, ERV3-1, ESAM, ESCO1, ESCO2, ESD, ESF1, ESPN, ESRRA, ESRRG, ESS2, ESYT1, ESYT2, ETF1, ETFA, ETFB, ETFBKMT, ETFDH, ETFRF1, ETNK1,
ETNPPL, ETS2, ETV1, ETV3, ETV5, ETV7, EVA1A, EVC, EVI2A, EVI2B, EVI5, EVI5L, EVL, EVPL, EWSR1, EXD2, EXO5, EXOC1, EXOC3, EXOC3L2, EXOC4, EXOC5, EXOC7, EXOC8, EXOG,
EXOSC10, EXOSC3, EXOSC6, EXOSC7, EXOSC9, EXT1, EXT2, EXTL1, EXTL2, EXTL3, EYA1, EZH1, EZR, F3, F8A1, F8A2, F8WDT6, FA2H, FAABTP, FAAH, FAAP20, FABP3, FABP5, FABP7, FADD,
FADS1, FADS2, FADS3, FAF1, FAF2, FAH, FAHD1, FAHD2A, FAHD2B, FAIM2, FAM107A, FAM107B, FAM110B, FAM111B, FAM117B, FAM120A, FAM120B, FAM120C, FAM124A, FAM131A, FAM131B, FAM133A, FAM135A, FAM135B, FAM13A,
FAM13B, FAM13C, FAM149A, FAM149B1, FAM153A, FAM153B, FAM156A, FAM161B, FAM162A, FAM162B, FAM167A, FAM168A, FAM169A, FAM171A1, FAM171A2, FAM171B, FAM174A, FAM174B, FAM174C, FAM177A1, FAM178B, FAM184A, FAM184B, FAM193A, FAM193B,
FAM199X, FAM204A, FAM20B, FAM20C, FAM216A, FAM217B, FAM218A, FAM219A, FAM219B, FAM21D, FAM220A, FAM222A, FAM222B, FAM227A, FAM229B, FAM234A, FAM234B, FAM241B, FAM32A, FAM3B, FAM3C, FAM3D, FAM43B, FAM50A, FAM50B,
FAM53B, FAM53C, FAM76A, FAM81A, FAM81B, FAM86B1, FAM86C1P, FAM89B, FAM8A1, FAM90A1, FAM91A1, FAN1, FANCF, FANCL, FANK1, FAR1, FAR2, FARP1, FARP2, FARSA, FARSB, FASN, FASTK, FASTKD1, FASTKD2,
FASTKD4, FAT1, FAT3, FAT4, FATE1, FAU, FAXC, FAXDC2, FBH1, FBL, FBLIM1, FBLN1, FBLN2, FBLN7, FBN1, FBRS, FBRSL1, FBXL12, FBXL14, FBXL15, FBXL16, FBXL17, FBXL18, FBXL19, FBXL2,
FBXL20, FBXL3, FBXL4, FBXL5, FBXL7, FBXL9P, FBXO11, FBXO16, FBXO2, FBXO21, FBXO22, FBXO25, FBXO27, FBXO28, FBXO3, FBXO30, FBXO31, FBXO32, FBXO33, FBXO34, FBXO41, FBXO42, FBXO6, FBXO7, FBXO8,
FBXO9, FBXW11, FBXW2, FBXW4, FBXW5, FBXW7, FBXW8, FBXW9, FCGRT, FCHO1, FCHO2, FCHSD2, FCMR, FCN1, FCRLB, FDFT1, FDPS, FDX1, FECH, FEM1A, FEM1B, FEM1C, FEN1, FER, FERD3L,
FERMT2, FERMT3, FERRY3, FEZ1, FEZ2, FEZF2, FGD1, FGD4, FGF1, FGF12, FGF13, FGF14, FGF17, FGF2, FGF8, FGF9, FGFR1, FGFR1OP2, FGFR2, FGFR3, FGFRL1, FGGY, FGL2, FH, FHIP1B,
FHIP2A, FHIP2B, FHIT, FHL1, FHOD3, FIBIN, FIBP, FIG4, FIGN, FIMP1, FIP1L1, FIS1, FKBP10, FKBP15, FKBP1A, FKBP1B, FKBP1C, FKBP2, FKBP3, FKBP4, FKBP8, FKBP9, FKRP, FKSG49, FLCN,
FLG, FLII, FLJ22184, FLNA, FLNB, FLNC, FLOT1, FLOT2, FLRT1, FLRT2, FLRT3, FLT1, FLVCR2, FLYWCH1, FLYWCH2, FMN1, FMN2, FMNL1, FMNL2, FMNL3, FMO5, FMOD, FMR1, FN1, FN3K,
FNBP1, FNBP1L, FNBP4, FNDC4, FNDC5, FNIP1, FNIP2, FNTA, FOCAD, FOLH1, FOLR1, FOLR2, FOS, FOSB, FOSL2, FOXA3, FOXC1, FOXC2, FOXG1, FOXJ1, FOXJ2, FOXJ3, FOXK2, FOXN2, FOXN3,
FOXO1, FOXO3, FOXO4, FOXP1, FOXP3, FOXP4, FOXRED1, FOXRED2, FPGS, FPR1, FRA10AC1, FRAS1, FRG1, FRG2B, FRMD5, FRMD8, FRMPD2, FRMPD4, FRRS1L, FRS2, FRS3, FRY, FRYL, FRZB, FSCB,
FSCN1, FSD1, FSD1L, FSTL1, FSTL3, FSTL4, FSTL5, FTCD, FTH1, FTL, FTO, FTSJ1, FTSJ3, FUBP1, FUBP3, FUCA2, FUNDC1, FURIN, FUS, FUT1, FUT2, FUT3, FUT6, FUT7, FUT8,
FUT9, FUZ, FXN, FXR1, FXR2, FXYD1, FXYD3, FXYD5, FXYD6, FXYD7, FYB1, FYN, FYRD1, FYTTD1, FZD3, FZD4, FZD8, FZR1, G0S2, G2E3, G3BP2, G6PC3, G6PD, GAA, GAB1,
GAB2, GAB3, GAB4, GABARAP, GABARAPL2, GABARAPL3, GABBR1, GABBR2, GABPA, GABPB2, GABRA1, GABRA2, GABRA4, GABRA5, GABRA6, GABRB1, GABRB2, GABRB3, GABRD, GABRG1, GABRG2, GABRR2, GAD1, GAD2, GADD45A,
GADD45B, GADD45G, GADD45GIP1, GAK, GAL, GALC, GALK1, GALK2, GALNS, GALNT1, GALNT11, GALNT15, GALNT16, GALNT17, GALNT18, GALNT2, GALNT9, GALNTL5, GALNTL6, GALT, GAMT, GAN, GANAB, GANC, GAP43,
GAPDH, GAPVD1, GAREM1, GAREM2, GARIN1B, GARNL3, GARS1, GART, GAS2, GAS2L1, GAS2L2, GAS7, GASK1B, GATA1, GATA2, GATA3, GATA4, GATAD1, GATAD2B, GATD1, GATD3, GATM, GBA1, GBA2, GBF1,
GBP4, GBX1, GBX2, GCA, GCAT, GCC1, GCC2, GCFC2, GCLC, GCN1, GCNT4, GCOM1, GCSH, GDA, GDAP1, GDAP1L1, GDAP2, GDE1, GDF11, GDI1, GDI2, GDNF, GDPD1, GDPD2, GDPD5,
GEMIN5, GEMIN6, GEMIN7, GEMIN8, GET1, GET3, GET4, GFAP, GFER, GFOD1, GFPT2, GFRA2, GFUS, GGA1, GGA2, GGA3, GGACT, GGCT, GGCX, GGNBP2, GGPS1, GGT5, GGT6, GGT7, GH2,
GHITM, GID4, GID8, GIGYF1, GIGYF2, GIMAP6, GIMAP7, GINM1, GINS2, GIPC1, GIPC3, GIT1, GIT2, GJA1, GJA10, GJA9, GJB1, GJB6, GJC2, GK, GKAP1, GLB1, GLB1L2, GLCCI1, GLCE,
GLDC, GLDN, GLE1, GLG1, GLI3, GLIPR1, GLIPR2, GLIS2, GLMP, GLO1, GLOD4, GLP1R, GLRB, GLRX, GLRX2, GLRX3, GLRX5, GLS, GLS2, GLT1D1, GLT8D1, GLT8D2, GLTP, GLUD1, GLUD2,
GLUL, GLYR1, GM2A, GMCL1, GMEB1, GMEB2, GMFB, GMPPA, GMPR2, GMPS, GNA11, GNA12, GNA13, GNA14, GNAI1, GNAI2, GNAI3, GNAL, GNAO1, GNAQ, GNAS, GNAT2, GNAZ, GNB1, GNB1L,
GNB2, GNB4, GNB5, GNE, GNG10, GNG11, GNG13, GNG2, GNG3, GNG4, GNG5, GNG5B, GNG7, GNL1, GNL3, GNL3L, GNPAT, GNPDA1, GNPDA2, GNPTAB, GNPTG, GNRHR2, GNS, GOLGA1, GOLGA2,
GOLGA3, GOLGA4, GOLGA5, GOLGA6L9, GOLGA7, GOLGB1, GOLIM4, GOLM1, GOLM2, GOLPH3, GOLPH3L, GON4L, GON7, GOPC, GORASP1, GORASP2, GOSR1, GOT1, GOT2, GP1BB, GPAA1, GPALPP1, GPAT2, GPAT4, GPATCH1,
GPATCH11, GPATCH2L, GPATCH4, GPBP1, GPBP1L1, GPC1, GPC5, GPD1, GPD1L, GPD2, GPER1, GPHN, GPI, GPM6A, GPM6B, GPN1, GPN2, GPN3, GPR107, GPR108, GPR12, GPR137, GPR137B, GPR137C, GPR141,
GPR146, GPR153, GPR155, GPR158, GPR161, GPR17, GPR176, GPR180, GPR183, GPR22, GPR26, GPR27, GPR3, GPR37, GPR61, GPR63, GPR75, GPR83, GPR84, GPR85, GPRASP1, GPRASP2, GPRASP3, GPRC5B, GPRIN1,
GPS1, GPS2, GPSM1, GPT2, GPX1, GPX3, GPX4, GRAMD1A, GRAMD1B, GRAMD1C, GRAMD2A, GRAMD2B, GRAMD4, GRB10, GRB2, GRB7, GREB1, GREM1, GRHPR, GRIA1, GRIA2, GRIA3, GRIA4, GRID1, GRIK1,
GRIK1-AS2, GRIK2, GRIK3, GRIK5, GRIN1, GRIN2A, GRIN2B, GRIN2C, GRIN2D, GRIN3A, GRINA, GRIPAP1, GRK2, GRK3, GRK4, GRK6, GRM2, GRM3, GRM4, GRM5, GRN, GRPEL1, GRPEL2, GRPR, GRSF1,
GRTP1, GSC2, GSDMB, GSK3A, GSK3B, GSKIP, GSN, GSPT1, GSR, GSS, GSTA4, GSTK1, GSTM2, GSTM3, GSTM4, GSTM5, GSTO1, GSTP1, GSTT2, GSTZ1, GSX1, GTF2A1, GTF2A2, GTF2B, GTF2E2,
GTF2F1, GTF2H1, GTF2H2, GTF2H3, GTF2H4, GTF2H5, GTF2I, GTF3A, GTF3C1, GTF3C2, GTF3C3, GTF3C4, GTF3C5, GTF3C6, GTPBP1, GTPBP10, GTPBP2, GTPBP4, GTSF1L, GUCA2A, GUCD1, GUCY1A1, GUCY1A2, GUCY1B1, GUF1,
GUK1, GULP1, GUSB, GYG1, GYPC, GYS1, GZF1, H0Y5Z1, H1-0, H1-1, H1-10, H1-4, H1-8, H2AC12, H2AC20, H2AC21, H2AC25, H2AX, H2AZ1, H2AZ2, H2BC12, H2BC14, H2BC15, H2BC26, H2BC3,
H2BW2, H3-3A, H3-3B, H3-5, H3BLX2, H3BPU6, H3C1, H3C14, H4C11, H4C3, H4C9, HABP4, HACD2, HACD3, HACE1, HACL2, HADH, HADHA, HADHB, HAGH, HAGHL, HAPLN2, HAPSTR1, HARS1, HARS2,
HAS3, HAT1, HAUS1, HAUS2, HAUS4, HAUS6, HAX1, HBA2, HBB, HBP1, HBS1L, HCCS, HCFC1, HCFC1R1, HCFC2, HCLS1, HCN1, HCN2, HCRT, HDAC1, HDAC11, HDAC2, HDAC3, HDAC4, HDAC5,
HDAC6, HDAC7, HDAC8, HDAC9, HDDC2, HDGF, HDGFL1, HDGFL3, HDHD2, HDHD3, HDHD5, HDLBP, HEATR4, HEATR5A, HEATR5B, HEATR6, HEATR9, HEBP1, HEBP2, HECA, HECTD1, HECTD2, HECTD3, HECTD4, HECW1,
HECW2, HEG1, HELQ, HELZ, HEMGN, HEPACAM, HERC1, HERC2, HERC3, HERC4, HERC6, HERPUD1, HERPUD2, HES1, HES6, HEXA, HEXB, HEXD, HEXIM1, HEY1, HGFAC, HGS, HHEX, HHIP, HHIPL1,
HIBCH, HIC2, HID1, HIF1A, HIF1AN, HIF3A, HIGD1A, HIGD2A, HIKESHI, HINFP, HINT1, HINT2, HINT3, HIP1R, HIPK1, HIPK2, HIPK3, HIPK4, HIRIP3, HIVEP1, HIVEP2, HIVEP3, HJURP, HK1, HLA-B,
HLA-C, HLA-DMB, HLA-DPB1, HLA-DRA, HLA-E, HLA-F, HLA-G, HLCS, HLF, HLTF, HM13, HMBOX1, HMG20A, HMG20B, HMGA1, HMGB1, HMGB2, HMGB3, HMGCL, HMGCR, HMGCS1, HMGN1, HMGN2, HMGN3, HMGN4,
HMGN5, HMGXB4, HMOX1, HMOX2, HMX1, HMX3, HNRNPA0, HNRNPA1, HNRNPA2B1, HNRNPA3, HNRNPAB, HNRNPC, HNRNPD, HNRNPDL, HNRNPF, HNRNPH1, HNRNPH2, HNRNPH3, HNRNPK, HNRNPL, HNRNPLL, HNRNPM, HNRNPR, HNRNPU, HNRNPUL1,
HNRNPUL2, HOMER1, HOMER2, HOMER3, HOOK1, HOOK3, HOPX, HORMAD1, HOXA5, HOXA7, HOXB3, HOXB8, HOXC13, HOXD1, HOXD11, HP1BP3, HPCA, HPCAL1, HPCAL4, HPF1, HPN, HPRT1, HPS1, HPS3, HPS4,
HPS6, HRAS, HRH1, HRH2, HRH3, HRNR, HS2ST1, HS3ST2, HS3ST4, HS3ST5, HS6ST1, HS6ST2, HSBP1, HSCB, HSD17B1, HSD17B10, HSD17B11, HSD17B12, HSD17B14, HSD17B4, HSD17B6, HSD17B8, HSD3B1, HSDL1, HSDL2,
HSF2, HSF4, HSFX1, HSP90AA1, HSP90AB1, HSP90B1, HSPA12A, HSPA12B, HSPA13, HSPA14, HSPA1A, HSPA1B, HSPA2, HSPA4, HSPA5, HSPA8, HSPA9, HSPB1, HSPB2, HSPB8, HSPBAP1, HSPBP1, HSPD1, HSPE1, HSPH1,
HTATSF1, HTR1A, HTR1B, HTR1F, HTR2A, HTR3C, HTR5A, HTR6, HTRA1, HTRA2, HTT, HUNK, HUS1, HUWE1, HVCN1, HYAL1, HYCC1, HYCC2, HYDIN, HYI, HYOU1, IARS1, IARS2, IBTK, ICA1,
ICA1L, ICAM1, ICAM2, ICAM3, ICAM5, ICE1, ICE2, ICMT, ID1, ID2, ID4, IDH1, IDH2, IDH3A, IDH3B, IDH3G, IDI1, IDS, IDUA, IER2, IER3, IER3IP1, IER5, IFFO1, IFFO2,
IFI27, IFI27L2, IFI30, IFI35, IFI6, IFIT1, IFIT3, IFITM1, IFITM2, IFNA6, IFNAR1, IFNAR2, IFNGR1, IFNGR2, IFNK, IFRD1, IFT122, IFT172, IFT20, IFT22, IFT27, IFT38, IFT46, IFT52, IFT54,
IFT56, IFT57, IFT80, IFT81, IFTAP, IGBP1, IGF1R, IGF2, IGF2R, IGFBP2, IGFBP3, IGFBP5, IGFBP6, IGFBP7, IGHMBP2, IGSF11, IGSF21, IGSF5, IGSF8, IGSF9, IGSF9B, IHH, IK, IKBIP, IKBKB,
IKBKE-AS1, IKBKG, IKZF1, IKZF4, IKZF5, IL10RB, IL17D, IL17RA, IL17RB, IL17RC, IL17RE, IL18BP, IL1RAP, IL1RAPL2, IL22RA2, IL27, IL34, IL3RA, IL6ST, ILF2, ILF3, ILK, ILKAP, ILRUN, IMMP2L,
IMMT, IMP3, IMP4, IMPA1, IMPDH1, IMPDH2, INA, INCENP, INF2, ING2, ING3, ING4, INHBA, INHBB, INIP, INKA2, INO80, INO80B, INO80D, INO80E, INPP1, INPP4A, INPP5A, INPP5D, INPP5E,
INPP5F, INPP5J, INPP5K, INPPL1, INSIG1, INSIG2, INSM1, INSM2, INSR, INTS10, INTS11, INTS12, INTS13, INTS14, INTS15, INTS2, INTS3, INTS4, INTS7, INTS8, INTU, IP6K1, IP6K2, IPCEF1, IPO11,
IPO13, IPO5, IPO7, IPO8, IPO9, IPPK, IQCC, IQCE, IQCJ, IQCK, IQGAP1, IQGAP3, IQSEC1, IQSEC2, IQSEC3, IRAG1, IRAK1, IREB2, IRF1, IRF2, IRF2BP1, IRF2BP2, IRF2BPL, IRF3, IRF9,
IRGQ, IRS1, IRS2, IRX1, IRX2, IRX3, IRX5, ISCA1, ISCA2, ISCU, ISG15, ISG20, ISG20L2, ISL2, ISLR2, ISOC1, ISOC2, ISY1, ISYNA1, ITCH, ITFG1, ITFG2, ITGA2, ITGA3, ITGA5,
ITGA6, ITGA9, ITGAE, ITGAL, ITGAV, ITGAX, ITGB1, ITGB1BP1, ITGB4, ITGB8, ITIH2, ITIH5, ITM2A, ITM2B, ITM2C, ITPK1, ITPKA, ITPKB, ITPR1, ITPR2, ITPR3, ITPRID2, ITPRIP, ITSN1, ITSN2,
IVD, IVNS1ABP, IWS1, JADE1, JADE2, JAG1, JAG2, JAGN1, JAK1, JAK2, JAM2, JAM3, JARID2, JCAD, JDP2, JKAMP, JMJD1C, JMJD4, JMJD6, JMJD7, JMJD8, JMY, JOSD1, JPH3, JPH4,
JPT1, JRKL, JSRP1, JTB, JUN, JUNB, JUND, JUP, KALRN, KANK1, KANK3, KANSL1, KANSL1L, KANSL2, KANSL3, KARS1, KAT14, KAT2A, KAT2B, KAT5, KAT6A, KAT6B, KAT7, KAT8, KATNAL1,
KATNB1, KATNIP, KAZN, KBTBD11, KBTBD2, KBTBD4, KBTBD6, KBTBD7, KCMF1, KCNA1, KCNA2, KCNA3, KCNA4, KCNA5, KCNA6, KCNAB1, KCNAB2, KCNAB3, KCNB1, KCNC1, KCNC2, KCNC3, KCNC4, KCND2, KCND3,
KCNF1, KCNG1, KCNG4, KCNH1, KCNH2, KCNH3, KCNH4, KCNH6, KCNH7, KCNH8, KCNIP1, KCNIP2, KCNIP3, KCNIP4, KCNJ10, KCNJ2, KCNJ3, KCNJ4, KCNJ9, KCNK1, KCNK13, KCNK9, KCNMA1, KCNMB3, KCNMB4,
KCNN2, KCNN3, KCNN4, KCNQ2, KCNQ3, KCNQ5, KCNS1, KCNS2, KCNT1, KCNT2, KCNV1, KCTD1, KCTD10, KCTD12, KCTD16, KCTD17, KCTD2, KCTD20, KCTD3, KCTD4, KCTD6, KCTD7, KDELR1, KDELR2, KDM1A,
KDM1B, KDM2A, KDM2B, KDM3A, KDM3B, KDM4A, KDM4B, KDM4C, KDM5A, KDM5B, KDM5C, KDM5D, KDM6A, KDM6B, KDSR, KEAP1, KGD4, KHDC4, KHDRBS1, KHDRBS2, KHDRBS3, KHK, KHSRP, KIAA0232, KIAA0319,
KIAA0319L, KIAA0513, KIAA0753, KIAA0930, KIAA1143, KIAA1191, KIAA1217, KIAA1549, KIAA1549L, KIAA1586, KIAA1671, KIAA1755, KIAA1958, KIAA2013, KICS2, KIDINS220, KIF12, KIF13A, KIF13B, KIF16B, KIF17, KIF1A, KIF1B, KIF1C, KIF21A,
KIF21B, KIF22, KIF23, KIF26B, KIF27, KIF2A, KIF3A, KIF3B, KIF3C, KIF5A, KIF5B, KIF5C, KIFAP3, KIFBP, KIFC2, KIFC3, KIN, KIRREL2, KIRREL3, KISS1R, KIT, KITLG, KLC1, KLC2, KLC4,
KLF10, KLF12, KLF13, KLF14, KLF15, KLF16, KLF2, KLF3, KLF4, KLF6, KLF7, KLF9, KLHDC10, KLHDC2, KLHDC3, KLHDC9, KLHL11, KLHL12, KLHL15, KLHL2, KLHL22, KLHL23, KLHL24, KLHL26, KLHL28,
KLHL3, KLHL30, KLHL32, KLHL38, KLHL4, KLHL5, KLHL7, KLHL8, KLHL9, KLK1, KLK12, KLK6, KLK7, KLK9, KLKB1, KM-PA-2, KMT2A, KMT2C, KMT2D, KMT2E, KMT5B, KMT5C, KNCN, KNOP1, KNSTRN,
KPLCE, KPNA1, KPNA2, KPNA3, KPNA4, KPNA5, KPNA6, KPNB1, KRABD3, KRABD4, KRAS, KREMEN2, KRIT1, KRR1, KRT10, KRT40, KRT8, KRT81, KRTAP2-2, KRTAP3-2, KRTAP4-2, KRTCAP2, KSR2, KTN1, KTN1-AS1,
KXD1, KYAT1, L1CAM, L3HYPDH, L3MBTL2, L3MBTL3, LACTB, LAGE3, LAIR1, LAMA1, LAMA2, LAMA5, LAMB1, LAMB2, LAMB4, LAMC1, LAMP1, LAMP2, LAMP5, LAMTOR1, LAMTOR3, LAMTOR5, LANCL1, LANCL2, LAP3,
LAPTM4A, LAPTM4B, LAPTM5, LARGE1, LARP1, LARP1B, LARP4, LARP4B, LARP6, LARP7, LARS1, LARS2, LAS1L, LASP1, LATS1, LAYN, LBX2, LCA5, LCE1D, LCE1F, LCE3D, LCE3E, LCE5A, LCLAT1, LCMT1,
LCMT2, LCN2, LCN8, LCOR, LDB1, LDB2, LDB3, LDHA, LDHB, LDLR, LDLRAP1, LDOC1, LEMD2, LEMD3, LENG1, LENG8, LEO1, LEPR, LEPROT, LEPROTL1, LETM2, LGALS1, LGALS3, LGALS3BP, LGALS8,
LGALSL, LGI1, LGI2, LGI3, LGI4, LGMN, LGR4, LGR5, LHFPL2, LHFPL3, LHFPL6, LHPP, LHX1, LHX2, LHX6, LHX8, LIF, LIFR, LIG1, LIG3, LIG4, LILRA4, LILRB4, LILRB5, LIMCH1,
LIMD2, LIME1, LIMK1, LIMS1, LIMS2, LIMS4, LIN28A, LIN28B, LIN54, LIN7B, LIN7C, LIN9, LINC01465, LINC01551, LINC03124, LINGO1, LINGO2, LIPA, LIPE, LIPI, LIPJ, LIPM, LITAF, LIX1L, LLGL1,
LLPH, LMAN1, LMAN1L, LMAN2, LMBR1, LMBR1L, LMBRD1, LMBRD2, LMF1, LMF2, LMNA, LMNB2, LMNTD1, LMO2, LMO3, LMO4, LMO7, LMO7DN, LMOD3, LMTK1, LMTK2, LMTK3, LNPEP, LNPK, LNX1,
LOC100286914, LOC100653515, LOC100996584, LOC100996643, LOC101060037, LOC389199, LONP1, LONP2, LONRF1, LOXL1, LPAR1, LPCAT1, LPCAT2, LPCAT4, LPGAT1, LPIN1, LPIN2, LPL, LPXN, LRATD1, LRBA, LRCH2, LRCH3, LRCH4, LRFN3,
LRFN4, LRFN5, LRIF1, LRIG1, LRIG2, LRP1, LRP10, LRP11, LRP1B, LRP2, LRP2BP, LRP3, LRP4, LRP6, LRP8, LRPAP1, LRPPRC, LRR1, LRRC28, LRRC37A, LRRC37A2, LRRC37A3, LRRC37B, LRRC39, LRRC4,
LRRC40, LRRC41, LRRC47, LRRC49, LRRC4B, LRRC4C, LRRC56, LRRC57, LRRC58, LRRC59, LRRC7, LRRC75A, LRRC8A, LRRC8B, LRRC8C, LRRC8D, LRRCC1, LRRFIP1, LRRFIP2, LRRIQ1, LRRIQ3, LRRK1, LRRK2, LRRN1, LRRN3,
LRRN4, LRRN4CL, LRRTM1, LRRTM2, LRRTM3, LRRTM4, LRSAM1, LRTM2, LRTOMT, LRWD1, LSAMP, LSG1, LSM1, LSM12, LSM14B, LSM2, LSM3, LSM4, LSM7, LSMEM2, LSP1, LSR, LSS, LTA4H, LTAP1,
LTBP3, LTBP4, LTBR, LTC4S, LTO1, LTV1, LUC7L, LUC7L2, LUC7L3, LURAP1, LUZP1, LUZP2, LVRN, LY6E, LY6H, LYAR, LYG1, LYL1, LYPD1, LYPD5, LYPLA1, LYPLA2, LYPLAL1, LYRM1, LYRM7,
LYRM9, LYSET, LYSMD1, LYSMD2, LYSMD4, LYVE1, LZIC, LZTFL1, LZTR1, LZTS1, LZTS3, M6PR, MAB21L1, MAB21L2, MAB21L4, MACF1, MACIR, MACROD1, MACROH2A1, MACROH2A2, MAD2L2, MADD, MAEA, MAF, MAF1,
MAFB, MAG, MAGED1, MAGED2, MAGED4B, MAGEE1, MAGEF1, MAGEH1, MAGI1, MAGI2, MAGI3, MAGT1, MAK, MAK16, MAL, MALSU1, MAMDC4, MAML1, MAML2, MAMLD1, MAN1A2, MAN1B1, MAN1C1, MAN2A1, MAN2A2,
MAN2B1, MAN2B2, MAN2C1, MANBAL, MANEAL, MANF, MANSC1, MAOA, MAP10, MAP1A, MAP1B, MAP1LC3A, MAP1LC3B, MAP1LC3B2, MAP1S, MAP2, MAP2K1, MAP2K2, MAP2K3, MAP2K4, MAP2K5, MAP2K7, MAP3K10, MAP3K11, MAP3K12,
MAP3K13, MAP3K2, MAP3K3, MAP3K4, MAP3K5, MAP3K7, MAP3K9, MAP4, MAP4K2, MAP4K3, MAP4K4, MAP4K5, MAP6, MAP6D1, MAP7, MAP7D1, MAP7D2, MAPK1, MAPK10, MAPK12, MAPK13, MAPK14, MAPK1IP1L, MAPK4, MAPK6,
MAPK7, MAPK8, MAPK8IP1, MAPK8IP2, MAPK8IP3, MAPK9, MAPKAP1, MAPKAPK2, MAPKAPK3, MAPKAPK5, MAPKBP1, MAPRE1, MAPRE2, MAPRE3, MAPT, MARCHF1, MARCHF2, MARCHF4, MARCHF5, MARCHF6, MARCHF7, MARCHF8, MARCHF9, MARCKS, MARF1,
MARK1, MARK3, MARK4, MARS1, MARS2, MARVELD3, MAS1, MASP2, MAST1, MAST2, MAST3, MAST4, MAT2A, MAT2B, MATK, MATN2, MATR3, MAVS, MAX, MAZ, MBD1, MBD2, MBD3, MBD4, MBD5,
MBD6, MBIP, MBL2, MBLAC2, MBNL1, MBNL2, MBOAT1, MBOAT2, MBOAT7, MBP, MBTPS1, MBTPS2, MC5R, MCAM, MCAT, MCC, MCCC1, MCCD1, MCEMP1, MCF2, MCF2L, MCF2L2, MCFD2, MCHR1, MCHR2,
MCL1, MCM3AP, MCM4, MCM5, MCM7, MCMBP, MCOLN1, MCRIP2, MCTP1, MCTS1, MCUR1, MDC1, MDGA1, MDGA2, MDH1, MDH2, MDK, MDM2, MDM4, MDN1, ME1, ME2, ME3, MEA1, MEAF6,
MECP2, MECR, MED1, MED10, MED11, MED12, MED12L, MED13, MED13L, MED14, MED15, MED16, MED17, MED21, MED22, MED23, MED25, MED28, MED29, MED30, MED31, MED4, MED6, MED7, MED8,
MED9, MEF2A, MEF2C, MEF2D, MEGF10, MEGF8, MEGF9, MEIS3, MEN1, MEPCE, MERTK, MESD, MESP1, MEST, MET, METAP1, METAP2, METRN, METRNL, METTL13, METTL14, METTL15, METTL16, METTL17, METTL21A,
METTL22, METTL23, METTL26, METTL3, METTL4, METTL5, METTL6, METTL9, MEX3C, MEX3D, MFAP1, MFAP3, MFAP3L, MFF, MFGE8, MFN1, MFN2, MFRP, MFSD1, MFSD11, MFSD12, MFSD2A, MFSD2B, MFSD6, MGAT1,
MGAT2, MGAT3, MGAT4A, MGAT4B, MGAT5, MGAT5B, MGLL, MGP, MGRN1, MGST1, MGST2, MGST3, MIA3, MIB1, MICAL1, MICAL2, MICAL3, MICOS10, MICOS13, MICU1, MICU2, MICU3, MID1IP1, MID2, MIDN,
MIEF1, MIEF2, MIEN1, MIER1, MIER2, MIER3, MIF, MIGA1, MIGA2, MIIP, MIMS1, MIMS2, MINDY1, MINDY2, MINDY3, MINPP1, MIOS, MIPOL1, MIR9-1HG, MIS12, MIS18A, MIS18BP1, MISO1, MISP, MITF,
MKKS, MKLN1, MKNK1, MKNK2, MKRN1, MKRN2, MKX, MLC1, MLEC, MLF1, MLF2, MLH1, MLH3, MLIP, MLLT1, MLLT10, MLLT11, MLLT3, MLLT6, MLNR, MLXIP, MLXIPL, MLYCD, MMAA, MMAB,
MMACHC, MMADHC, MMD, MMD2, MMGT1, MMP16, MMP17, MMP19, MMP24, MMP25, MMP28, MMS19, MMUT, MN1, MNAT1, MND1, MNMIP1, MNT, MOAP1, MOB1A, MOB2, MOB3A, MOB3B, MOB4, MOBP,
MOCS1, MOCS2, MOCS3, MOG, MOGAT3, MOK, MON1A, MON1B, MORC2, MORF4L1, MORF4L2, MORN4, MOSPD2, MOSPD3, MOV10, MOXD1, MPC1, MPC2, MPDZ, MPHOSPH10, MPHOSPH6, MPHOSPH8, MPHOSPH9, MPI, MPLKIP,
MPND, MPP1, MPP2, MPP3, MPPE1, MPPED1, MPPED2, MPRIP, MPST, MPV17, MPV17L2, MPZL1, MRAP2, MRAS, MRC2, MRFAP1, MRFAP1L1, MRGBP, MRGPRX4, MRM1, MRM2, MRNIP, MRO, MROH1, MROH2B,
MROH9, MRPL1, MRPL10, MRPL11, MRPL12, MRPL14, MRPL15, MRPL16, MRPL17, MRPL18, MRPL19, MRPL2, MRPL20, MRPL21, MRPL23, MRPL24, MRPL28, MRPL3, MRPL32, MRPL33, MRPL34, MRPL35, MRPL36, MRPL37, MRPL38

Gene list: Occipital_lobe
